# Ebf2 (early B cell factor 2)

Organism: Mus musculus
Source: ChIP-Atlas target genes
Method: ChIP-seq peaks within 1 kb of the transcription start site, averaged over public experiments; at most 1,000 genes are listed

Genes ranked by mean peak score (1000):
Rtca, Mphosph8, Ptpn13, Aktip, Smpd3, Mterf2, Atg4d, Eif2b2, Upf3b, Wdr93, Pex11a, Septin2, Hdlbp, Vps26a, Dnase2a, Rhobtb2, Rabif, Pick1, Wbp11, BC049715, Rpl23a, Mzf1, Hnrnph1, Zswim3, Acot8,
Rab5a, Mesd, Hnrnpa1, Cbx5, Mcts2, Sec24a, Il6st, Ppp1r12c, Krr1, Mob3a, Izumo4, Nbeal1, Nek2, Lin52, Aldh6a1, Pigv, Prmt5, Psma1, Zfat, Kmt5c, Zfp93, Copg2, Tcf25, Gm10778, Fignl1,
Acp6, Slc12a6, Got1, Rab36, Ppp2r1a, Trappc2b, Cdc5l, Gm5165, Smc4, Ift80, Psmc4, Zdhhc12, Mib2, Snx3, Atg4c, Tmem245, H3c15, H3c14, H2ac19, H2ac18, Rab8a, Ppm1a, Trmt61a, Osmr, Pold4,
Ate1, Rnaseh2a, Abtb1, Mtmr14, Lman2, Nsun3, Snupn, Tmem17, Phactr4, Ckap2l, Flywch1, Tmed2, Sfpq, Hspa5, Neurl4, 2810408A11Rik, Cycs, Zscan22, Prkrip1, Zfp607b, Map3k10, Ogfod3, Hexd, Setdb2, Gm45935,
Cab39l, Phlpp1, Ccdc171, Vcl, Akap10, Rmi1, Hnrnpk, Paip2, Ppp1r8, Cmtr1, Zcchc8, Tada3, Arpc4, Gbe1, Mrps15, 2010003K11Rik, Arfip1, Hdac10, Rgl1, Arpc5, Fuca1, Mrps33, Slc10a6, Msantd4, Pnkd,
Exoc5, Ap5m1, Aamp, Stat1, Sesn2, Akap8l, Vapa, Atr, 1700065D16Rik, Os9, Il27ra, Bche, Map9, Ap2a2, Vps8, Sgta, Cblb, Ppp1r16a, Clcn7, Tagln3, Zkscan17, Wapl, Trim25, Kif20a, Brd8,
Fkbp7, Sdc4, Csgalnact1, Pik3r2, Ftl1, Mzt2, Gm4791, Timm17b, Pqbp1, Wdhd1, Socs4, Pip4p1, Vps33a, Dnajc13, Fus, Letmd1, Fbxo46, Pcgf1, Rpl13a, Dynlt1f, Dynlt1c, Cd82, Hpca, Babam1, Mtap,
Pck2, Mthfr, Clcn6, Gatd3a, Cwc25, Tnrc6c, Fut10, Iqcc, Adissp, Ube2q1, Tln1, Creb3, Mul1, Clcn3, Slc30a5, Arrdc4, Ttk, Zswim2, Pbld2, Hnrnph3, Tmed5, Ccdc18, Sap30bp, Recql5, Hbs1l,
Ficd, Mpv17l2, Shisa5, Ttc39b, Nfu1, Six4, Dnah6, Cep170, Pcbp4, Hinfp, Hoxc13, Sdccag8, Ttc41, Hsp90b1, Foxo1, Eapp, Asf1b, Map7d2, Cpd, Ciao2b, Zc2hc1a, Fam111a, Dmxl1, Tmem222, LTO1,
Fam110a, Sema4b, Csf1, Rhbdl3, Cdh23, Stmn1, Sgo1, Abcb8, Tbl2, Kin, Atp5f1c, Klf9, Zfp365, Lamb2, Ccdc9b, Cibar2, Dhx33, Tlnrd1, Nudt13, Meak7, Amz2, Ubtd1, Mms19, Traip, Ptpn14,
Lrrc42, Ift25, Cdc42ep3, Hcrt, Prpf38b, Tmem219, Invs, Erp44, Atp5me, Epb41l5, Dscc1, Yipf5, Lpl, Zfp46, Irak3, Cdkl4, Dync2i1, Ppdpf, Cdkl1, Dlg4, Efhd1, Ccdc102a, Csnk1g2, Ccng2, Naa50,
Atp6v1a, Gpr37, Fyn, Zfp287, Plpbp, Mark2, Pik3c2a, Ppp1r11, Tcf7, Slc35b2, Apc2, Ankrd2, Wiz, Sipa1l1, Nsmce4a, Akt2, Pcnx4, Srbd1, Rchy1, Cdcp2, Ubxn1, Lca5l, Ppp2r5a, Klhl24, Dhrs4,
Sertad3, Atg16l2, Rpl39, Fam135a, Ncoa3, Ddit4, Zcchc7, Cyp27a1, Mtif2, Specc1l, Zfp784, Ero1b, Top1mt, Neil1, Kdm4a, Spindoc, Sptbn2, Fis1, Setx, Lztfl1, Myo1e, Pank3, M6pr, Ppp1r16b, Jag2,
Ppp4c, Ints3, Adsl, Arap1, Yipf1, Pcolce2, Fam168a, Tusc2, Xrcc4, Tmem167, Arhgap39, Nmnat3, Supt4a, Cdk9, Sppl2a, Blvra, Natd1, Faap20, Plscr3, Ninl, Hyls1, Atp5mc3, Lrguk, Rabgap1l, Nup62,
Il4i1b, Atf5, Btrc, Osbpl11, Rbm48, Pex1, Zfp664, Ccdc92, Zfp647, Ehd3, Rraga, Gtf3c2, Zscan18, Mxd3, Plec, Msi1, Ezr, Tst, Mpst, Pigg, Dhx35, Dele1, Cep120, Topbp1, Tbc1d17,
Akt1s1, Hspa1l, Hspa1a, Nod2, Raver1, Sde2, Sinhcaf, Sgpp2, Oma1, Zfpm2, Arvcf, Esd, Pcdhgc4, Tle6, Slc35b4, Fam117b, Ubqln4, Lamtor2, Ndfip1, Ilrun, Gpank1, Csnk2b, Gm536, Eml1, Dgat1,
Opn3, Zswim6, Rnaseh2b, Cd151, Slc67a2, Ppm1g, Rrm1, Ncdn, AU040320, Strn3, Vti1b, Ndst4, Zfp821, Rcn3, Abca1, Acaa2, Ttc33, Zfp114, Gm5141, Fam222b, Hspa1b, Lnx2, Megf9, Scg3, Col11a1,
Abca6, Cops4, Adgb, Cmc2, Cenpn, D930020B18Rik, Pdk4, Txn1, Stxbp1, Leng8, Ubn1, Glyr1, Crk, Cmc1, Polr1d, Fam181b, Gsk3a, Lrrfip1, Srd5a3, Trim66, Myh14, Jpt2, Alkbh8, Zfp667, Gem,
Slc46a1, Spry2, Zfyve21, Xrcc3, Lgi4, Tssc4, Mtrf1l, Akap7, Rom1, Eml3, Cln8, Sacs, Bdnf, Zfand2a, Camta2, Polr1e, Adcy4, Dld, Brox, Aida, Mmp14, Siah2, Entpd7, Zbtb26, Rabgap1,
Stk39, Gpr19, Wfikkn1, Mars1, Gtf2i, Ddx19b, Rufy3, Rsph14, Vim, Bcl7b, Tmed8, Samd15, Elmod2, Taf11, Mynn, Prickle2, Rab40b, Ppp1cb, Dpep2, Nktr, Cuedc1, Hcar1, Hspa9, Ppox, Slc25a28,
Ank3, Ablim1, Mis18a, Zfp219, Sos2, Sh2d6, Rfxap, Itsn1, Cryzl1, Pclo, Mtf1, Vav3, Usp16, Ppp1r18, Nptn, Gprc5c, Tspan12, Ndrg1, Sec11c, Srsf9, Mettl2, Kcnj4, Nptxr, Zfp628, Ugp2,
Stk35, Ticam1, Lrtm1, Spag9, Rexo1, BC028528, Tceanc, Retreg2, Cnppd1, Cr1l, Srrm2, Myadm, Mreg, Lrba, Zkscan6, Igf1, Mfap2, Bbs4, Arf2, Dda1, Napa, Pnn, Pcsk1, Armh3, Ttc21b,
Top2b, Ank2, Cib2, Inppl1, Gck, Vwa3a, Pcdh9, Zfp521, Dhrs3, Zfp229, Znhit1, Plod3, Tmem237, Dpysl5, Camp, Ripor3, Zbtb11, Fuca2, Glo1, Zkscan4, Pfkfb1, Sall2, Myd88, Acaa1a, Snx1,
Nr6a1, C9orf72, Ushbp1, Rtn3, Sh3bp4, Sel1l, Strada, Nup205, Midn, Galnt10, Prkg1, Nutf2, Gtf3c6, Tmem182, Ift27, Klf15, H2-Q9, H2-Q7, Tmem9, Palld, Pfkm, Spg11, Trim62, Nucks1, Gyg1,
Ywhae, Ssc5d, Acoxl, Hspa8, Tef, Tmem179, Birc5, Sgpp1, Dynlt1b, Tmeff1, Hif3a, Tsga10, Ifnar1, Tmc3, Morc3, Fbxo42, Hid1, Tsn, Mcfd2, Tpd52l2, Dcbld2, Twf2, Wdr27, 1600012H06Rik, Dus3l,
Banp, Orc4, Mbd5, Speg, Dynlt2b, Cdk19, Ebf3, Rbm14, Gm21992, Fmc1, Gpbp1, Rnpep, Dixdc1, Rdm1, Wdr3, Arb2a, Pxn, Clec2l, Pcgf2, Ccdc170, Cirbp, Pola1, Lmna, Pogk, Txnrd3,
Reep6, Pcsk4, Bcl2l1, Phf14, Coxfa4, Ahsa2, Qtgal, Selenop, Hjurp, A730008H23Rik, Brd2, Aebp1, Fer, Pld1, Zfyve19, Pakap, Dnajc17, Prkcz, Mta3, Mxd1, Dcun1d4, Cul2, Ankra2, Tpt1, Tor1b,
Tasor2, Adcy6, Gnai3, Gga1, Nudcd3, Oxnad1, Dph3, Cfap92, Zbtb35, Ywhag, Smarca5, Zfp719, 4930550C14Rik, Josd2, Rxrg, Osbpl1a, Fam3c, Fam131a, Itgb1bp1, Cpsf3, Zfp935, Dennd4c, Nmt2, Zfp446, Mad2l1bp,
Celf1, H2-DMa, Vipr1, Lyzl4, Phrf1, Lgals12, Akap19, Tiparp, Rem2, Klhl18, Kif9, Cecr2, 2510009E07Rik, Shc3, Dnmbp, Tbc1d13, Fndc3b, Sphkap, Atp9a, Sema6d, Zfp658, Wdr17, Vmo1, Med13, Mmgt2,
Lrrc75a, Ubiad1, Zfp964, Tppp3, Tmem108, Zfp1008, Mrps23, Gipc1, Sertad4, Agrn, Pip4k2b, Tmem129, Tacc3, Uqcc2, Btbd10, Ubr2, Ppp1r35, Slc60a2a, Tmcc3, Psma4, AY074887, Crct1, Tmtc3, Cep290, Shb,
Arl8a, Numbl, Lcorl, Phkg1, Ccp110, Mrps18c, Helq, Hip1, Ptpn11, Fblim1, Rab3c, Arhgef10l, Ubap1, Slc1a1, Brpf1, Lyrm1, Dcun1d3, Mrpl27, Eme1, Kdm3a, Zfp629, Zfp428, Mapk1ip1l, Ints9, Hmbox1,
Lmtk3, Rhoq, Gramd2b, Mapk1, Inf2, Rapgef6, Rock2, Stag1, Ppme1, C2cd3, Cyp2d22, Pde1b, Eml5, Radil, Supt5, Nr1h2, Syne3, Fnbp1, Hp1bp3, F2r, Ash2l, Ddx42, Ccdc47, Evl, Zfp57,
Zscan2, Nck2, Actr8, Zbtb3, Lmod1, Prpf4, Cdc26, Aatf, Plcl2, Nkain3, Srrt, Nprl3, Lig3, Adra2b, Ift43, Dynll2, Ifitm2, Akap11, Zfp960, Sufu, Aknad1, Pkn2, Atp5mc1, Stxbp5l, Smad6,
Slc1a4, Dyrk1b, Tulp3, Cttnbp2nl, Rnf138, Shd, Ift56, Tut4, Synm, Elovl6, Tbc1d24, Plekhm1, Fam131b, Fimp1, Cpt2, Tmcc2, Kcnh3, Fam53c, Carns1, Zfp30, Rundc1, Ptges3l, Pcx, Parp16, Chst3,
Miso1, Gtf3c1, Katnip, Ppp2cb, Stoml2, Zfp574, Ccdc126, Ogfr, Arl15, Spag1, Aldh1b1, Zfp423, Unc119, Zfp773, Asb1, Add3, Ramp2, Tead4, Amotl2, Trmt11, Phactr3, Rint1, Tafa5, Spsb4, Nfil3,
Fkbp9, Fundc2, Itga6, Dmxl2, Eva1c, Dusp22, Cdh12, 1700008O03Rik, Sltm, Pafah2, A430005L14Rik, Klb, Peak1, Hmg20a, Hip1r, Cep63, Anapc13, Or1o4, Col22a1, Rtn4, Nup85, Clptm1l, Arhgef17, Artn, Tubb4b,
Ctu1, Apbb1, Rcan2, Nfat5, Rassf4, Tor4a, Tasp1, Man1a, Rln1, Clic5, Sun2, Pkmyt1, Btbd17, Zcchc4, Rspry1, Psme3ip1, Art3, Rpl26, Ak1, Eif4e3, Slc25a3, Stk24, Hivep2, Cacna1b, Cks2,
Stam, Rubcn, Rfesd, Hnrnpa0, Gramd1b, Lima1, Dse, Acly, Patl1, Srp9, Cercam, Slc68a1, Cyp1a1, Slc25a12, Rbm24, Cped1, Mrgpre, Glt8d2, Mettl6, Eaf1, Abhd3, Abcd3, Tmem74, Strip1, Elmo1,
Rnase1, Hgsnat, Hpd, Zbtb8os, Rbbp4, Klhl34, Zdhhc14, Fyttd1, Frmd3, Pus7l, Irak4, Rab37, Kctd18, Rreb1, Slc25a37, Uba6, Acsl1, Atl3, Ubl3, Vdac1, Ucp2, Ddit3, Naf1, Kcnab2, Hsp90aa1,
Hnrnph2, Pkdcc, Tmem127, Ciao1, Gls, Tubg2, Tusc1, Gzf1, Lyrm4, Fars2, Xtbd1, Rab40c, Mnmip1, D030056L22Rik, Agbl4, Tspan17, Castor2, Dpysl3, Cdk14, Nsun7, Mecom, Net1, Smarcd2, Lpar3, Nppa
